troglitazone BOSS
Homo sapiens, Enrichr library DSigDB

Set type: genes related to a drug: targets, kinase assay hits, perturbation signatures and literature links
Resource: http://tanlab.ucdenver.edu/DSigDB/DSigDBv1.0/

Genes (39):
ABCB11, ABCC2, ALOX15B, AURKB, BCL2, CASP3, CBL, CDH2, CDT1, COX8C, CYP19A1, CYP1A2, CYP2C19, CYP2C8, CYP2C9, CYP2D6, CYP3A4, DHFR, EPHB2, ESR1, FABP4, FN1, HLP, HSPB1, IL6,
INS, LEP, MAPK3, NFE2L2, NSG1, OPTN, PNPLA3, POLD4, PPARG, RETN, SLC2A4, TDP1, TNF, VEGFA
